postsynapse to nucleus signaling pathway
Sus scrofa, Gene Ontology annotations

The series of molecular signals that conveys information from the postsynapse to the nucleus via cytoskeletal transport of a protein from a postsynapse to the component to the nucleus where it affects biochemical processes that occur in the nucleus (e.g DNA transcription, mRNA splicing, or DNA/histone modifications).

Identifier: GO:0099527
Synonyms: postsynaptic signaling to nucleus
Parent terms: is a postsynaptic signal transduction
Aspect: biological process
Evidence codes: IBA biological aspect of ancestor; IEA electronic annotation

Genes annotated directly (2):
- RELA (RELA proto-oncogene, NF-kB subunit): involved in, IEA
- PRR7 (proline rich 7, synaptic): involved in, IBA
